# pyruvate kinase activity

Organism: Candida albicans SC5314
Source: Gene Ontology annotations
Aspect: molecular function
Evidence codes: IBA biological aspect of ancestor; ISS sequence or structural similarity

Catalysis of the reaction: ADP + H+ + phosphoenolpyruvate = ATP + pyruvate.

Genes annotated directly (1):
- CDC19 (pyruvate kinase): enables, ISS PMID:8406815; IBA

Identifier: GO:0004743
Parent terms: is a phosphotransferase activity, alcohol group as acceptor
